Gene set: Beta Cell Blood Human
Species: Homo sapiens
Database: Enrichr library CellMarker 2024
Set type: marker genes of a cell type
Resource: http://bio-bigdata.hrbmu.edu.cn/CellMarker/

Genes (10):
CD38, EPHB2, ERBB2, ERBB3, MUC16, PAX5, PRTN3, STAT3, TSLP, XBP1
